GOBP_NUCLEOSOME_ORGANIZATION
Mus musculus, MSigDB 2026.2.Mm, GO biological process

nucleosome organization

Exact source: GO:0034728

Members (86):
Anp32b, Arid1a, Arid2, Asf1a, Asf1b, Atad2, Atad2b, Atrx, Baz1a, Brd2, Cebpg, Cfh, Chaf1a, Chaf1b, Chd1, Chd2, Chrac1, Daxx, Dnajc9, Grwd1, H1f0, H1f1, H1f10, H1f2, H1f3,
H1f4, H1f5, H1f6, H1f8, H1f9, H2ab1, H2ab3, H2ac25, H2al2a, H2bc1, H3c1, H3c13, H3f4, H4c1, Hemgn, Hp1bp3, Kat6a, Kat6b, Lin54, Macroh2a1, Macroh2a2, Mcm2, Mcm3ap, Mpo, Naa60,
Nap1l1, Nap1l2, Nap1l3, Nap1l4, Nap1l5, Nasp, Npm1, Padi4, Pole3, Rsf1, Sart3, Set, Setd2, Shprh, Smarca2, Smarca4, Smarca5, Smarcb1, Smarcc1, Smarcc2, Smarcd1, Smarcd2, Smarcd3, Smarce1, Smyd3,
Sox9, Spty2d1, Ssrp1, Supt16, Supt6, Tnp1, Tspyl1, Tspyl2, Tspyl3, Tspyl4, Tspyl5
